Organism: Homo sapiens
Source: Probes & Drugs

Targets (8):
- ADAM17 (ADAM metallopeptidase domain 17): biochemical pActivity 5.43
- MMP1 (matrix metallopeptidase 1): biochemical pActivity 4.14
- MMP14 (matrix metallopeptidase 14): biochemical pActivity 6.96
- MMP2 (matrix metallopeptidase 2): inhibitor; biochemical pActivity 7.86; cellular pActivity 7.86
- MMP3 (matrix metallopeptidase 3): biochemical pActivity 4.82
- MMP7 (matrix metallopeptidase 7): biochemical pActivity 4.02
- MMP8 (matrix metallopeptidase 8): biochemical pActivity 6.04
- MMP9 (matrix metallopeptidase 9): inhibitor; biochemical pActivity 6.22; cellular pActivity 6.22

Compound: SB-3CT
